Organism: Arabidopsis thaliana
Source: miEAA, miRBase Family precursor

microRNAs (2):
- ath-MIR394a
- ath-MIR394b

microRNA set: MIR394
